uridylyltransferase activity
Sus scrofa, Gene Ontology annotations

Catalysis of the transfer of an uridylyl group to an acceptor.

Identifier: GO:0070569
Synonyms: uridyl transferase activity; uridyltransferase activity
Parent terms: is a nucleotidyltransferase activity
Child terms with annotated genes: UDP-N-acetylglucosamine diphosphorylase activity (2); UDP-glucose:hexose-1-phosphate uridylyltransferase activity (1); RNA uridylyltransferase activity (2); UTP-monosaccharide-1-phosphate uridylyltransferase activity (1); UDP-N-acetylgalactosamine diphosphorylase activity (1)
Aspect: molecular function
Evidence codes: IEA electronic annotation

Genes annotated directly (3):
- UAP1 (UDP-N-acetylglucosamine pyrophosphorylase 1): enables, IEA
- UAP1L1 (UDP-N-acetylglucosamine pyrophosphorylase 1 like 1): enables, IEA
- UGP2 (UDP-glucose pyrophosphorylase 2): enables, IEA

Further genes annotated to more specific terms (3):
GALT, TUT1, TUT4
